GO term: regulation of cell proliferation involved in kidney morphogenesis
Species: Rattus norvegicus
Database: Gene Ontology annotations
Description: Any process that modulates the frequency, rate or extent of cell proliferation that contributes to the shaping of the kidney.
Identifier: GO:0061006
Parent terms: is a regulation of cell population proliferation; part of kidney morphogenesis
Aspect: biological process
Evidence codes: ISO sequence orthology; ISS sequence or structural similarity

Genes annotated directly (1):
- Ppp3ca (protein phosphatase 3 catalytic subunit alpha): involved in, ISS; ISO
